abnormal heart left atrium morphology
Mus musculus, Mouse Genome Informatics, Mammalian Phenotype annotations of single-gene genotypes

any structural anomaly of the left upper chamber of the heart

Identifier: MP:0003923
Synonyms: abnormal left atrium morphology
Parent terms: is a abnormal heart atrium morphology
Child terms with annotated genes: dilated heart left atrium (5); increased heart left atrium size (8); cor triatriatum sinistrum (1); abnormal heart left atrium weight (2); decreased heart left atrium size (3)

Genes whose perturbation gives this phenotype (7):
- Crkl (Crk like proto-oncogene, adaptor protein): Crkl<tm1Imo>/Crkl<tm1Imo> PMID:11242111
- Carm1 (coactivator-associated arginine methyltransferase 1): Carm1<m9Bei>/Carm1<m9Bei> PMID:35736367
- Rxra (retinoid X receptor alpha): Rxra<tm1Rev>/Rxra<tm1Rev> PMID:7638202
- Ttn (titin): Ttn<tm1.1Hgra>/Ttn<tm1.1Hgra> PMID:23709671
- Shh (sonic hedgehog signaling molecule): Shh<tm1(EGFP/cre)Cjt>/Shh<tm1(EGFP/cre)Cjt> PMID:23873040
- Klf3 (Kruppel-like transcription factor 3 (basic)): Klf3<m1Cmhd>/Klf3<+> PMID:23874215
- Actn2 (actinin alpha 2): Actn2<em1Kage>/Actn2<em1Kage> PMID:36899856

Further genes annotated to more specific terms (14):
- Ctsl (cathepsin L)
- Fbn1 (fibrillin 1)
- Fgfr2 (fibroblast growth factor receptor 2)
- Hyal2 (hyaluronoglucosaminidase 2)
- Micu2 (mitochondrial calcium uptake 2)
- Mrgprd (MAS-related GPR, member D)
- Mybpc3 (myosin binding protein C, cardiac)
- Nebl (nebulette)
- Nkx2-5 (NK2 homeobox 5)
- Pitx2 (paired-like homeodomain transcription factor 2)
- Smg9 (SMG9 nonsense mediated mRNA decay factor)
- Speg (SPEG complex locus)
- Tbx20 (T-box 20)
- Tnnc1 (troponin C, cardiac/slow skeletal)
